STAT2 (Homo sapiens): relations recorded in MSigDB transcription factor motif sets

STAT2 controls expression of ADAM15; ADD3; AGXT2; AIF1; AKAP6; AMER1; AMMECR1; ANAPC1; ANGPTL4; APOOL; ARHGEF6; ARMCX6; ARPP21; ASPA; ATP13A1; ATXN7L1; B2M; BATF2; BBX; BCL11A; BDNF; BLNK; BST2; BTAF1; C12orf42.
STAT2 controls expression of CA10; CACNA2D2; CAVIN2; CBX4; CCDC6; CD151; CDH3; CDK6; CDKN2C; CELF3; CHKA; COL12A1; CRACR2B; CREBZF; CRK; CRY1; CXCL10; CXCL11; CXCR4; CXXC4; CXXC5; CYB5B; DAPP1; DDX60; DGKA.
STAT2 controls expression of DHX58; DNAH6; DTX3L; DUSP10; E2F3; EGFL6; EGR2; EHD4; EPN1; EPSTI1; ERBB2; ERC1; EREG; ERG; ESR1; ETNK1; ETV5; ETV6; EXOC6; EYA4; FBXO11; FERRY3; FGF9; FIGN; FMR1.
STAT2 controls expression of FSBP; FYCO1; GATA6; GNB4; GPHB5; GPR18; GPR55; GPR65; GPX1; GRIPAP1; GSDMD; H1-2; HDAC4; HEPACAM; HEPH; HLA-C; HLA-F; HMCN1; HOMER1; HPCAL1; HTR2C; IFI44; IFIH1; IFIT2; IFIT3.
STAT2 controls expression of IFNB1; IFNL2; IFNL3; IKZF2; IKZF3; IL1RAPL1; IL22RA1; IL27; IL4; IRF2; IRF9; ISG15; ISOC2; JARID2; KCNE4; KCNIP3; KCNJ16; KCNN3; KDM4A; KLF14; KPNA3; KTN1; KY; KYNU; LCOR.
STAT2 controls expression of LINC01138; LMO1; LRATD2; LRP2; LSP1; LURAP1L; LY86; MACC1; MAP2; MAP2K6; MAP3K11; MED13; MEF2C; MEIS1; MIA2; MMP25; MOV10; MS4A1; MSX1; MYB; NABP2; NECAP2; NKX2-2; NPR3; NPVF.
STAT2 controls expression of NSMCE2; NT5C3A; NUB1; NUFIP2; OPTN; OSBP; OSM; OTX1; OVOL1; PARP8; PARP9; PAX2; PCDH7; PCDHGC3; PCGF5; PGK1; PIGR; PIGV; PIK3R3; PITX3; PKN2; PLAG1; PLXNC1; PML; PPARGC1A.
STAT2 controls expression of PPP2R5C; PRDM12; PRDM16; PRKACA; PRKD2; PROK2; PSMA3; PSMA5; PTCH1; PURA; PYM1; RAD51AP1; RANGAP1; RBCK1; RBM39; RBPJ; RIGI; RIMOC1; RIPK2; RRBP1; RTL3; RTP4; SCN2A; SCRT2; SEMA6D.
STAT2 controls expression of SERHL; SH2B3; SH3BGRL; SIK3; SIX1; SLA; SLC11A2; SLC12A7; SLC24A1; SLC25A28; SORBS1; SSBP2; ST3GAL4; ST8SIA2; STAT6; TAPBP; TASL; TBX21; TCF15; TCF7L2; TCIRG1; TECR; THBS1; TIFA; TLR7.
STAT2 controls expression of TMEM108; TMEM59L; TNFRSF17; TNFSF13B; TNFSF15; TOP1; TRIM21; TSC22D2; TSKU; UBA7; UNC5C; USF1; USP44; VXN; WNT8B; XAF1; YWHAG; ZBP1; ZBTB7A; ZEB2; ZER1; ZFPM1; ZNF296; ZNF385A.
STAT2 has its expression controlled by CBFA2T2; CBFA2T3; REPIN1; RUNX1.